Gene list: cellular response to nitric oxide
Species: Homo sapiens
Database: Harmonizome dataset GO Biological Process Annotations 2025
Description: Any process that results in a change in state or activity of a cell (in terms of movement, secretion, enzyme production, gene expression, etc.) as a result of a nitric oxide stimulus. (Gene Ontology, GO_0071732)
Link: http://amigo.geneontology.org/amigo/term/GO:0071732
Set type: biological process
Association: gene-biological process associations from curated gene annotations
Measurement: association by literature curation

Genes (8):
CDK2, DPEP1, FOXO1, GUCY1B1, KCNC2, MINDY4, MMP3, MTR
